Organism: Homo sapiens
Source: Probes & Drugs

Targets (10):
- NFKB1 (nuclear factor kappa B subunit 1): biochemical pActivity 5.95
- CYP2D6 (cytochrome P450 family 2 subfamily D member 6 (gene/pseudogene)): biochemical pActivity 7.2
- CYP2C9 (cytochrome P450 family 2 subfamily C member 9): biochemical pActivity 4.8
- CYP1A2 (cytochrome P450 family 1 subfamily A member 2): biochemical pActivity 4.7
- HIF1A (hypoxia inducible factor 1 subunit alpha): biochemical pActivity 5.1
- MEN1 (menin 1): biochemical pActivity 4.4
- KMT2A (lysine methyltransferase 2A): biochemical pActivity 4.4
- CYP3A4 (cytochrome P450 family 3 subfamily A member 4): biochemical pActivity 5.55
- CYP2C19 (cytochrome P450 family 2 subfamily C member 19): biochemical pActivity 5.1
- TSHR (thyroid stimulating hormone receptor): biochemical pActivity 4.7

Compound: PD132181
